# autosomal dominant nonsyndromic deafness 77

Organism: Homo sapiens
Source: Alliance of Genome Resources disease annotations
Evidence codes: IAGP association of genotype and phenotype

An autosomal dominant nonsyndromic deafness that has material basis in heterozygous mutation in the ABCC1 gene on chromosome 16p13.11.

Associated genes (1):
- ABCC1 (ATP binding cassette subfamily C member 1 (ABCC1 blood group)): implicated, IAGP

Identifier: DOID:0112168
Synonyms: ABCC1-RELATED CONDITION; autosomal dominant deafness 77; DFNA77; HEARING LOSS, AUTOSOMAL DOMINANT 77
Parent terms: is a autosomal dominant nonsyndromic deafness
